17989719-SuppTableS3
Homo sapiens, Harmonizome dataset GeneSigDB Published Gene Signatures

Study: PMID:17989719
Link: http://genesigdb.org/genesigdb/signaturedetail.jsp?signatureId=17989719-SuppTableS3
Set type: PubMedID
Association: gene-PubMedID associations by PubMedID of publication reporting gene signature
Measurement: association by data aggregation

Genes (18):
- B2M (beta-2-microglobulin)
- HMGN2 (high mobility group nucleosomal binding domain 2)
- RACK1 (receptor for activated C kinase 1)
- RPL10 (ribosomal protein L10)
- RPL28 (ribosomal protein L28)
- RPL8 (ribosomal protein L8)
- RPLP1 (ribosomal protein lateral stalk subunit P1)
- RPS11 (ribosomal protein S11)
- RPS16 (ribosomal protein S16)
- RPS17 (ribosomal protein S17)
- RPS18 (ribosomal protein S18)
- RPS19 (ribosomal protein S19)
- RPS23 (ribosomal protein S23)
- RPS27 (ribosomal protein S27)
- RPS4X (ribosomal protein S4 X-linked)
- SNORA64 (small nucleolar RNA, H/ACA box 64)
- SNORD35A (small nucleolar RNA, C/D box 35A)
- SNORD54 (small nucleolar RNA, C/D box 54)
